Set: Human papillomavirus 104 E2 protein (gene: E2)
Species: Homo sapiens
Database: Enrichr library Virus-Host PPI P-HIPSTer 2020
Set type: human proteins that interact, or are predicted to interact, with a virus or viral protein
Resource: http://phipster.org/

Genes (34):
- ARHGEF4 (Rho guanine nucleotide exchange factor 4)
- ATM (ATM serine/threonine kinase)
- BAG3 (BAG cochaperone 3)
- BRCA1 (BRCA1 DNA repair associated)
- BRDT (bromodomain testis associated)
- CD8A (CD8 subunit alpha)
- CDK2 (cyclin dependent kinase 2)
- CSNK2A1 (casein kinase 2 alpha 1)
- DIAPH1 (diaphanous related formin 1)
- EGFR (epidermal growth factor receptor)
- ENAH (ENAH actin regulator)
- ESR1 (estrogen receptor 1)
- EVL (Enah/Vasp-like)
- EZR (ezrin)
- FASLG (Fas ligand)
- FN1 (fibronectin 1)
- GRB2 (growth factor receptor bound protein 2)
- GSK3B (glycogen synthase kinase 3 beta)
- HSP90AA1 (heat shock protein 90 alpha family class A member 1)
- LRRK2 (leucine rich repeat kinase 2)
- NPM1 (nucleophosmin 1)
- SFN (stratifin)
- SRC (SRC proto-oncogene, non-receptor tyrosine kinase)
- SRPK2 (SRSF protein kinase 2)
- STAT1 (signal transducer and activator of transcription 1)
- STAT3 (signal transducer and activator of transcription 3)
- SUMO2 (small ubiquitin like modifier 2)
- TRIB3 (tribbles pseudokinase 3)
- YWHAB (tyrosine 3-monooxygenase/tryptophan 5-monooxygenase activation protein beta)
- YWHAE (tyrosine 3-monooxygenase/tryptophan 5-monooxygenase activation protein epsilon)
- YWHAG (tyrosine 3-monooxygenase/tryptophan 5-monooxygenase activation protein gamma)
- YWHAH (tyrosine 3-monooxygenase/tryptophan 5-monooxygenase activation protein eta)
- YWHAQ (tyrosine 3-monooxygenase/tryptophan 5-monooxygenase activation protein theta)
- YWHAZ (tyrosine 3-monooxygenase/tryptophan 5-monooxygenase activation protein zeta)
